Organism: Mus musculus
Source: MSigDB 2026.2.Mm, Mammalian Phenotype Ontology

Members (7):
- Lhx6 (LIM homeobox protein 6)
- Map3k12 (mitogen-activated protein kinase kinase kinase 12)
- Myh10 (myosin, heavy polypeptide 10, non-muscle)
- Nde1 (nudE neurodevelopment protein 1)
- Pip5k1c (phosphatidylinositol-4-phosphate 5-kinase, type 1 gamma)
- Plxna2 (plexin A2)
- Ywhae (tyrosine 3-monooxygenase/tryptophan 5-monooxygenase activation protein, epsilon polypeptide)

Set: MP_DECREASED_NEURONAL_MIGRATION
reduced rate of the movement of immature neurons from germinal zones to specific positions where they will reside as they mature
Exact source: MP:0014553
